GO term: [protein]-3-O-(N-acetyl-D-glucosaminyl)-L-serine/L-threonine O-N-acetyl-alpha-D-glucosaminase activity
Species: Danio rerio
Database: Gene Ontology annotations
Description: Catalysis of the reaction: 3-O-(N-acetyl-beta-D-glucosaminyl)-L-seryl/L-threonyl-[protein] + H2O = L-seryl//L-threonyl-[protein] + N-acetyl-D-glucosamine.
Identifier: GO:0102571
Parent terms: is a hydrolase activity, hydrolyzing O-glycosyl compounds; is a catalytic activity, acting on a protein
Aspect: molecular function
Evidence codes: IBA biological aspect of ancestor; IEA electronic annotation

Genes annotated directly (3):
- oga (O-GlcNAcase): enables, IEA; IBA
- ogal (O-GlcNAcase like): enables, IEA
- si:dkey-183c6.8 (si:dkey-183c6.8): enables, IEA; IBA
